Gene set: WP_H19_RB_E2F1_AND_CDK_BETA_CATENIN_IN_COLORECTAL_CANCER
Species: Homo sapiens
Database: MSigDB 2026.2.Hs, WikiPathways
Description: H19 Rb E2F1 and CDK beta catenin in colorectal cancer
Exact source: WP3969

Members (14):
CDK4, MED1, JAG1, E2F1, RB1, CDH1, MACROH2A1, CTNNB1, PMAIP1, CDK8, TULP3, CSRP2, CCND1, SOX4
